# sulfur amino acid metabolic process

Organism: Dictyostelium discoideum
Source: Gene Ontology annotations
Aspect: biological process
Evidence codes: IEA electronic annotation

The chemical reactions and pathways involving amino acids containing sulfur.

Genes annotated directly (1):
- DDB_G0267824 (hypothetical protein): involved in, IEA

Further genes annotated to more specific terms (16):
adi1, cysA, cysB, cysK, DDB_G0267834, DDB_G0268036, DDB_G0279137, DDB_G0279211, DDB_G0282867, DDB_G0283309, DDB_G0284915, DDB_G0286763, DDB_G0287555, metK, mtr, sahA

Identifier: GO:0000096
Synonyms: sulfur amino acid metabolism; sulphur amino acid metabolic process; sulphur amino acid metabolism
Parent terms: is a sulfur compound metabolic process; is a carboxylic acid metabolic process
Child terms with annotated genes: sulfur amino acid biosynthetic process (10); sulfur amino acid catabolic process (1); L-methionine metabolic process (12); homocysteine metabolic process (9)
